Phenotype: dorsolateral motor nucleus of vagal nerve
Species: Danio rerio
Database: ZFIN single-gene phenotypes, by affected structure or process
Description: Motor nucleus of vagal nerve that is located within the dorsolateral portion of rhombomere 8.
Identifier: ZFA:0001695
Synonyms: dlX
Parent terms: is a motor nucleus of vagal nerve
Aspect: zebrafish anatomy

Genes whose perturbation gives this phenotype (5):
- epb41l5 (erythrocyte membrane protein band 4.1 like 5): (malformed) epb41l5<rw306/rw306>; rw0Tg ZDB-PUB-110131-12
- gmds (GDP-mannose 4,6-dehydratase): (mislocalised medially) gmds<rw685/rw685>; rw0Tg ZDB-PUB-090417-11; (mislocalised medially) rw0Tg + MO1-gmds ZDB-PUB-090417-11; (fused with dorsolateral motor nucleus of vagal nerve) rw0Tg + MO1-gmds ZDB-PUB-090417-11; 1 more
- pals1a (protein associated with LIN7 1, MAGUK p55 family member a): (malformed) rw0Tg + MO6-pals1a ZDB-PUB-110131-12
- prkci (protein kinase C, iota): (malformed) WT + MO1-prkci ZDB-PUB-110131-12
- rras (RAS related): (malformed) rw0Tg + MO1-rras ZDB-PUB-110131-12
